TXNRD1
Homo sapiens, miEAA, NPInter mature

microRNAs (170):
hsa-miR-875-3p, hsa-miR-3529-5p, hsa-miR-331-3p, hsa-miR-767-3p, hsa-miR-4272, hsa-miR-4311, hsa-miR-23a-3p, hsa-miR-3200-3p, hsa-miR-1236-3p, hsa-miR-495-3p, hsa-miR-375-3p, hsa-miR-330-3p, hsa-miR-581, hsa-miR-2117, hsa-miR-532-3p, hsa-miR-186-3p, hsa-miR-4306, hsa-miR-449b-3p, hsa-miR-500a-3p, hsa-miR-542-3p, hsa-miR-491-3p, hsa-miR-4310, hsa-miR-302a-3p, hsa-miR-140-3p, hsa-miR-181d-5p,
hsa-miR-148a-3p, hsa-miR-196b-3p, hsa-miR-205-5p, hsa-miR-3681-3p, hsa-miR-3139, hsa-miR-302d-3p, hsa-miR-148b-3p, hsa-miR-1283, hsa-miR-490-3p, hsa-miR-1179, hsa-miR-580-3p, hsa-miR-374a-3p, hsa-miR-132-3p, hsa-miR-155-3p, hsa-miR-431-3p, hsa-miR-1248, hsa-miR-5688, hsa-miR-145-3p, hsa-miR-320c, hsa-miR-379-3p, hsa-miR-663b, hsa-miR-20a-3p, hsa-miR-7-1-3p, hsa-miR-548c-3p, hsa-miR-543,
hsa-miR-4262, hsa-miR-181c-3p, hsa-miR-4299, hsa-miR-665, hsa-miR-4326, hsa-miR-199a-5p, hsa-miR-4644, hsa-miR-412-3p, hsa-miR-320d, hsa-miR-23b-3p, hsa-miR-15b-3p, hsa-miR-181b-5p, hsa-miR-1202, hsa-miR-1251-5p, hsa-miR-219a-5p, hsa-miR-374b-3p, hsa-miR-17-3p, hsa-miR-212-3p, hsa-miR-130b-3p, hsa-miR-500b-5p, hsa-miR-4263, hsa-miR-576-3p, hsa-miR-362-5p, hsa-miR-125a-3p, hsa-miR-3145-3p,
hsa-miR-3133, hsa-miR-129-5p, hsa-miR-31-3p, hsa-miR-3184-5p, hsa-miR-670-3p, hsa-miR-592, hsa-miR-3123, hsa-miR-29a-3p, hsa-miR-4328, hsa-miR-181a-3p, hsa-miR-455-3p, hsa-miR-656-3p, hsa-miR-708-3p, hsa-miR-200a-5p, hsa-miR-544b, hsa-miR-3165, hsa-miR-93-3p, hsa-miR-432-3p, hsa-miR-154-3p, hsa-miR-1286, hsa-miR-4312, hsa-miR-30c-2-3p, hsa-miR-890, hsa-miR-320a-3p, hsa-miR-4319,
hsa-miR-320b, hsa-miR-363-3p, hsa-miR-3128, hsa-miR-24-1-5p, hsa-miR-377-3p, hsa-miR-216a-3p, hsa-miR-335-3p, hsa-miR-409-5p, hsa-miR-218-1-3p, hsa-miR-205-3p, hsa-miR-539-5p, hsa-miR-421, hsa-miR-4251, hsa-miR-548a-3p, hsa-miR-103b, hsa-miR-199b-5p, hsa-miR-6835-3p, hsa-miR-544a, hsa-miR-766-3p, hsa-miR-124-3p, hsa-miR-23c, hsa-miR-613, hsa-miR-141-3p, hsa-miR-1298-5p, hsa-miR-548e-3p,
hsa-miR-548f-3p, hsa-miR-365a-3p, hsa-miR-711, hsa-miR-302c-3p, hsa-miR-506-3p, hsa-miR-497-3p, hsa-miR-203a-3p, hsa-miR-338-3p, hsa-miR-382-5p, hsa-miR-21-3p, hsa-miR-152-3p, hsa-miR-3157-5p, hsa-miR-504-5p, hsa-miR-130a-3p, hsa-miR-125b-1-3p, hsa-miR-185-3p, hsa-miR-3666, hsa-miR-369-3p, hsa-miR-370-3p, hsa-miR-1253, hsa-miR-452-3p, hsa-miR-1205, hsa-miR-2114-3p, hsa-miR-106a-3p, hsa-miR-29b-2-5p,
hsa-miR-3164, hsa-miR-7-2-3p, hsa-miR-512-3p, hsa-miR-578, hsa-miR-424-3p, hsa-miR-188-3p, hsa-miR-24-2-5p, hsa-miR-302b-3p, hsa-miR-3116, hsa-miR-365b-3p, hsa-miR-26b-3p, hsa-miR-545-3p, hsa-miR-575, hsa-miR-487a-3p, hsa-miR-135b-5p, hsa-miR-22-3p, hsa-miR-582-3p, hsa-miR-29c-3p, hsa-miR-4279, hsa-miR-301b-3p
